PMC6547541-13059 2019 1713 MOESM2 ESM.xlsx-Betw UP-Unnamed 36
Homo sapiens, Enrichr library Rummagene signatures

Study: PMC6547541
Set type: gene sets mined from supplementary tables of open-access papers
Resource: https://rummagene.com/

Labelled up (30):
- HEY1 (hes related family bHLH transcription factor with YRPW motif 1)
- MAPRE3 (microtubule associated protein RP/EB family member 3)
- MED19 (mediator complex subunit 19)
- NANOS1 (nanos C2HC-type zinc finger 1)
- PFN1 (profilin 1)
- PIN1 (peptidylprolyl cis/trans isomerase, NIMA-interacting 1)
- PSMC2 (proteasome 26S subunit, ATPase 2)
- PSMD4 (proteasome 26S subunit ubiquitin receptor, non-ATPase 4)
- RGMA (repulsive guidance molecule BMP co-receptor a)
- RIPPLY2 (ripply transcriptional repressor 2)
- RPL26 (ribosomal protein L26)
- RPL26L1 (ribosomal protein L26 like 1)
- RPS14 (ribosomal protein S14)
- RPS21 (ribosomal protein S21)
- SERINC1 (serine incorporator 1)
- SERPINE2 (serpin family E member 2)
- SLIT3 (slit guidance ligand 3)
- SNAI2 (snail family transcriptional repressor 2)
- SUSD4 (sushi domain containing 4)
- TAF9 (TATA-box binding protein associated factor 9)
- TBL1X (transducin beta like 1 X-linked)
- TBL1Y (transducin beta like 1 Y-linked)
- TCF7 (transcription factor 7)
- TIMM13 (translocase of inner mitochondrial membrane 13)
- TRIM6 (tripartite motif containing 6)
- TSPYL2 (TSPY like 2)
- VARS1 (valyl-tRNA synthetase 1)
- VEGFB (vascular endothelial growth factor B)
- VWC2L (von Willebrand factor C domain containing 2 like)
- ZNF385A (zinc finger protein 385A)
